Compound: pyridostigmine
Species: Homo sapiens
Database: DSigDB
Evidence: PubChem bioassay activity

Targets (1):
- CBX1 (chromobox 1): Potency 0.0067 uM
